Gene set: kinesin complex (GO:0005871)
Species: Danio rerio
Database: FishEnrichr library GO Cellular Component 2018
Set type: genes annotated to a Gene Ontology cellular component

Genes (54):
kif21a, kif1b, si:dkey-96l17, kif17, kif5ba, kif26ba, kif5ab, nde1, kif22, kif3cb, kif19, kif15, si:dkey-26i13, kif20bb, kif25, kif4, kif21b, si:ch211-63b16, ndel1b, ndel1a, kif7, kif1ab, kif11, kif5aa, zgc:56231,
kif13bb, kif3b, kifc3, cenpe, kif2a, kif16bb, kif5bb, kif26bb, kif3a, kifc1, kif26ab, kif5c, kif20a, kif1c, stard9, si:ch211-257p13, si:ch73-375g18, kif1aa, kif18a, kif23, kif2c, borcs5, kif20ba, kif13a, kif13ba,
kif6, kif16ba, kif26aa, kif14
